Organism: Homo sapiens
Source: TFLink, small- and large-scale evidence

Targets (3400):
AAAS, AARS1, AARS2, ABCA7, ABCB10, ABCB6, ABCB8, ABCB9, ABCC11, ABCC2, ABCC5, ABCD4, ABCE1, ABCG1, ABHD13, ABHD17C, ABHD2, ABHD3, ABHD4, ABLIM3, ABR, ABT1, ACAA2, ACACA, ACADS,
ACAP3, ACAT1, ACBD6, ACD, ACE, ACIN1, ACLY, ACO2, ACOT7, ACOT9, ACOX1, ACOX2, ACOX3, ACP2, ACSF3, ACSL3, ACTB, ACTL6B, ACTMAP, ACTR6, ACVR2B, ADAM11, ADAM15, ADAM22, ADAM8,
ADAM9, ADAMTS15, ADAMTS19, ADAMTS6, ADAMTS9, ADAMTSL5, ADAP2, ADAT1, ADCY3, ADCY6, ADD3, ADGRA3, ADGRB3, ADGRE2, ADGRE5, ADGRG1, ADGRL1, ADGRL2, ADGRV1, ADHFE1, ADIPOR1, ADIPOR2, ADK, ADNP, ADPRHL1,
ADPRM, ADRA2A, ADRM1, ADSL, AFF4, AFG1L, AFMID, AGAP1, AGK, AGL, AGO3, AGPAT1, AGRN, AGTR1, AHCTF1, AHCY, AHDC1, AHI1, AHRR, AHSA1, AHSA2P, AIF1, AIFM3, AIG1, AIRIM,
AJUBA, AKAP1, AKAP8, AKT1, AKT1S1, AKT2, AKT3, ALDH16A1, ALDH18A1, ALDH7A1, ALDOA, ALG10, ALG10B, ALG13, ALG5, ALG9, ALKBH2, ALKBH3, ALS2, ALYREF, AMIGO2, AMN1, AMZ1, AMZ2, ANAPC1,
ANAPC5, ANG, ANGPT2, ANGPTL4, ANK1, ANK3, ANKFY1, ANKHD1, ANKLE2, ANKRD13A, ANKRD18B, ANKRD33B, ANKRD34A, ANKRD34B, ANKRD49, ANKRD50, ANKRD6, ANKS1A, ANKS1B, ANO6, ANO8, ANP32A, ANP32B, ANP32E, ANTKMT,
ANXA11, ANXA2, ANXA2R, ANXA4, AOPEP, AP1B1, AP1S2, AP2A2, AP2B1, AP3B1, AP3S2, AP4M1, AP5Z1, APAF1, APBA3, APC, APLP1, APOL2, APOOL, APPL1, APRT, AQR, AREL1, ARF1, ARF3,
ARFGAP3, ARFGEF1, ARFGEF2, ARHGAP1, ARHGAP15, ARHGAP24, ARHGAP27, ARHGAP4, ARHGAP40, ARHGAP5, ARHGDIA, ARHGEF16, ARHGEF18, ARHGEF19, ARHGEF2, ARID1A, ARID2, ARID3A, ARID4B, ARID5A, ARL13A, ARL17A, ARL2BP, ARL3, ARL4A,
ARL5C, ARL6IP1, ARMH3, ARPC4, ARPC4-TTLL3, ARRB1, ARRB2, ARRDC2, ARSA, ART5, ARVCF, ASB1, ASB13, ASB2, ASB3, ASCC1, ASIC1, ASMT, ASMTL, ASPHD1, ASPHD2, ASPSCR1, ASTE1, ATAD2, ATF7IP,
ATG4B, ATG4D, ATL2, ATM, ATOSB, ATP11B, ATP13A2, ATP1A3, ATP2B4, ATP5MC1, ATP5MC2, ATP5PF, ATP6AP1, ATP6V0A1, ATP6V1H, ATPAF1, ATRN, ATXN2, ATXN2L, ATXN7L1, AURKAIP1, AURKB, AVIL, B3GAT2, B3GNT3,
B3GNT5, B4GALNT3, B4GALT4, B4GALT7, BACE1, BACH2, BAG4, BANF1, BANP, BAP18, BARHL1, BATF3, BAX, BAZ2A, BBC3, BBS10, BBS2, BBS4, BCAP29, BCAP31, BCAR3, BCAT1, BCAT2, BCL2, BCL2L12,
BCL2L13, BCL2L2, BCL7B, BCL9L, BCO2, BDNF, BEGAIN, BEND3, BEND7, BEST1, BEST2, BEST3, BEX3, BFSP1, BHLHA15, BICRA, BIN3, BIVM, BLOC1S2, BLTP2, BLVRA, BLVRB, BMI1, BMP2K, BMS1,
BNIP1, BNIP3L, BOD1L1, BORCS8, BRAT1, BRCA1, BRD2, BRD8, BRF1, BRF2, BRI3, BRIX1, BRK1, BRWD1, BSG, BTBD8, BTBD9, BTF3, BTG1, BTG3, BTK, BTN2A2, BTRC, BUD23, C11orf52,
C11orf65, C12orf76, C14orf93, C15orf61, C16orf95, C16orf96, C17orf75, C19orf12, C19orf25, C19orf44, C19orf47, C19orf48P, C19orf53, C1orf105, C1orf167, C1orf198, C1orf35, C1QTNF1, C1QTNF3, C1QTNF6, C1QTNF8, C1R, C1RL, C2, C20orf204,
C20orf96, C21orf58, C22orf46P, C3orf38, C5AR1, C5orf22, C5orf34, C6orf132, C9orf40, CABLES1, CABP4, CACNA1A, CACTIN, CACYBP, CADPS2, CALCOCO1, CALD1, CALM1, CALM2, CALM3, CALR3, CAMK2B, CAMK2D, CAMK2G, CAMK2N1,
CAND2, CANX, CAPG, CAPN1, CAPN2, CAPNS1, CAPRIN1, CAPS2, CAPZA1, CARD10, CARD8, CARF, CARNS1, CARS2, CASC3, CASD1, CASKIN2, CASP10, CASTOR1, CASTOR3P, CATSPERG, CBFA2T2, CBLN3, CBX1, CBX3,
CBX7, CBX8, CCAR2, CCBE1, CCDC106, CCDC107, CCDC124, CCDC134, CCDC138, CCDC142, CCDC159, CCDC163, CCDC186, CCDC188, CCDC194, CCDC25, CCDC28B, CCDC32, CCDC34, CCDC47, CCDC57, CCDC69, CCDC77, CCDC85C, CCDC88C,
CCDC9, CCDC91, CCL25, CCL26, CCL27, CCNF, CCNG1, CCNI2, CCNY, CCNYL1, CCSAP, CCSER2, CCT3, CCT4, CCT6A, CCT8, CD2AP, CD300LG, CD79A, CD99, CDAN1, CDC14A, CDC16, CDC26, CDC27,
CDC42BPA, CDC42EP1, CDC42SE1, CDCA7, CDH23, CDH24, CDH3, CDK10, CDK11B, CDK18, CDK5RAP1, CDK6, CDK9, CDKL1, CDKN1B, CDKN2A, CDKN3, CDNF, CDT1, CDYL, CEACAM16, CEBPG, CECR2, CELF5, CELF6,
CENATAC, CEND1, CENPH, CENPL, CENPM, CENPT, CENPW, CEP104, CEP170, CEP250, CEP290, CEP350, CEP41, CEP55, CEP57, CEP68, CEP70, CEP76, CEP78, CEP85, CEP85L, CEP89, CEPT1, CERS4, CERT1,
CES2, CES3, CES5A, CFAP144, CFAP184, CFAP20, CFAP44, CFAP52, CFAP53, CFAP65, CFAP70, CFL2, CFLAR, CGGBP1, CH25H, CHAC2, CHADL, CHCHD1, CHD1, CHD2, CHD3, CHD9, CHDH, CHEK1, CHEK2,
CHKB, CHKB-CPT1B, CHLSN, CHMP4C, CHST12, CHST14, CHTOP, CHUK, CHURC1, CHURC1-FNTB, CIB2, CIBAR1, CIBAR2, CIC, CIDEC, CILP2, CIMAP1B, CIMIP2B, CIRBP, CIT, CKAP2, CKAP5, CKLF-CMTM1, CLASRP, CLCC1,
CLDN3, CLEC2A, CLEC4G, CLK1, CLK3, CLN8, CLP1, CLPB, CLPP, CLPTM1, CLPTM1L, CLTC, CLUL1, CMC2, CMTM3, CMTR1, CNBD2, CNN1, CNN2, CNNM2, CNNM4, CNOT1, CNOT11, CNOT12, CNOT8,
CNP, CNPY3, CNTD1, COA3, COA6, COASY, COIL, COL16A1, COL26A1, COL5A3, COL6A1, COL6A2, COL9A3, COMMD2, COMMD4, COMMD5, COMMD7, COMT, COMTD1, COPB2, COPG1, COPS2, COPS6, COPS7A, COPS7B,
COPZ1, COPZ2, COQ5, COQ7, CORO6, CORO7, COTL1, COX10, COX14, COX16, COX17, COX20, COX6A1, COX6A2, COX6B1, COX7A1, COX7A2L, COXFA4L2, COXFA4L3, CPD, CPEB1, CPLANE1, CPN1, CPNE2, CPSF4,
CPSF7, CPT1C, CRACD, CRAT, CRCP, CREB3L4, CREB5, CREBBP, CRELD1, CREM, CRHR1, CRK, CRKL, CRLF3, CRTAC1, CRTC3, CRYM, CRYZL1, CSF1R, CSF3, CSK, CSNK1E, CSNK2B, CSRNP1, CSRNP2,
CSTF2, CTBS, CTCF, CTDP1, CTNNA1, CTNNB1, CTNND1, CTPS1, CTRC, CTSB, CTSH, CTTN, CTTNBP2NL, CTU2, CUEDC1, CUEDC2, CUL3, CUL4A, CUL5, CUL9, CXXC4, CXXC5, CYB561, CYB561A3, CYB5D2,
CYB5R3, CYB5R4, CYBA, CYBC1, CYCS, CYFIP2, CYP1A1, CYP20A1, CYP2U1, CYSRT1, CYTH1, D2HGDH, DAAM1, DACT1, DAGLB, DALRD3, DAPK2, DAPK3, DAZAP1, DAZAP2, DBF4B, DBN1, DBNL, DCAF1, DCAF11,
DCAF6, DCAKD, DCDC2, DCP1A, DCTN1, DCTN4, DCTN5, DCTPP1, DCUN1D2, DCUN1D4, DDAH2, DDB1, DDIT4, DDR1, DDX11, DDX17, DDX31, DDX3X, DDX42, DDX46, DDX47, DDX54, DDX55, DDX59, DEAF1,
DEDD, DEDD2, DENND1C, DENND2B, DENND2C, DENND3, DENND5B, DENND6B, DES, DFFB, DGAT1, DGCR8, DGKA, DGLUCY, DHFR2, DHODH, DHRS7, DHTKD1, DHX37, DHX38, DIAPH1, DIP2B, DIP2C, DIPK1B, DIPK2A,
DIS3L, DISC1, DLC1, DLG3, DLGAP1, DLST, DMAP1, DMC1, DMKN, DMPK, DMTF1, DNAAF3, DNAH14, DNAH2, DNAI3, DNAI4, DNAJA4, DNAJB1, DNAJB11, DNAJB12, DNAJB14, DNAJB2, DNAJC1, DNAJC10, DNAJC11,
DNAJC12, DNAJC18, DNAJC22, DNAJC24, DNAJC25, DNAJC25-GNG10, DNAJC3, DNAJC6, DNAJC8, DNAJC9, DNM1L, DNM2, DNM3, DNMT1, DNMT3A, DOCK5, DOCK7, DOCK8-AS1, DOHH, DONSON, DOT1L, DPEP2, DPF2, DPP9, DR1,
DRAM1, DRAM2, DRC10, DRC5, DRG2, DST, DSTN, DTWD1, DTWD2, DUSP14, DUSP6, DYNC1H1, DYNC1I2, DYNC2LI1, DYNLL2, DYNLRB1, DYRK1A, DYRK2, DZANK1, E2F2, E2F4, E2F8, EAPP, EBPL, ECD,
ECI1, ECI2, ECSCR, ECSIT, EDEM1, EDF1, EDRF1, EEA1, EED, EEF1D, EEPD1, EFCAB14, EFCAB5, EFCAB7, EFEMP2, EFHD1, EFNB1, EFTUD2, EGR1, EHBP1, EHMT1, EHMT2, EID2B, EIF1, EIF1AD,
EIF2AK1, EIF2AK3, EIF2B1, EIF2B5, EIF2D, EIF2S3, EIF3A, EIF3B, EIF3D, EIF3E, EIF3G, EIF3L, EIF4A3, EIF4ENIF1, EIF4G1, EIF4G2, ELAPOR1, ELF2, ELL, ELMOD3, ELOA, ELOVL1, ELP3, EMC1, EMC4,
EMC6, EMC9, EME2, EMG1, EML1, EML2, EML5, ENAH, ENDOV, ENOSF1, ENPP3, ENPP4, ENTPD6, ENTPD7, ENTR1, EOLA1, EPB41, EPB41L3, EPCAM, EPHA10, EPHA2, EPHA4, EPHB3, EPHB4, EPHB6,
EPHX2, EPN3, EPOR, ERAP1, ERAP2, ERBB3, ERBIN, ERC1, ERCC1, ERCC8, ERF, ERH, ERICH2, ERMAP, ERMP1, ERP44, ESCO1, ESPL1, ESYT1, ESYT2, ETFA, ETV6, EVA1B, EVA1C, EVL,
EWSR1, EXD3, EXOC3L1, EXOC3L2, EXOC3L4, EXOC7, EXOC8, EXOSC10, EXOSC2, EXOSC6, EXOSC8, EXOSC9, EXT2, EXTL2, EYA1, EZR, F11R, F12, F3, F8, FAAP100, FAAP20, FADS1, FADS3, FAHD1,
FAM107B, FAM110A, FAM114A2, FAM117A, FAM133B, FAM13A, FAM13B, FAM149A, FAM161B, FAM184A, FAM193B, FAM222A, FAM227B, FAM228B, FAM234B, FAM32A, FAM43B, FAM76B, FAM81A, FAM86B1, FAM89A, FAM8A1, FANCA, FANCD2, FANCD2OS,
FANCG, FARP1, FAS, FASTK, FASTKD5, FAXC, FAXDC2, FBL, FBLN2, FBLN5, FBN3, FBXL19, FBXL2, FBXO17, FBXO22, FBXO25, FBXO27, FBXO30, FBXO31, FBXO46, FBXO9, FBXW4, FBXW7, FBXW9, FCF1,
FCGRT, FCHO1, FDFT1, FDX1, FEM1B, FGD4, FGD6, FGFBP3, FGFR1, FGFR4, FHAD1, FHIP1B, FHIP2B, FHOD1, FIRRM, FIS1, FKBP1B, FKBP4, FKBP8, FKBPL, FKSG62, FLAD1, FLNA, FLOT1, FLT3LG,
FLVCR1, FMC1, FMO5, FNDC3B, FNDC5, FNTA, FOSB, FOSL1, FOSL2, FOXA3, FOXJ2, FOXJ3, FOXK1, FOXK2, FOXO3, FRA10AC1, FRAT2, FREM2, FRMD4A, FRMD4B, FSAF1, FSCN1, FSCN3, FST, FTCD,
FTL, FUS, FUT3, FUT7, FUT8, FXR2, FYN, FYRD1, FZD2, FZD7, FZR1, G2E3, G6PC1, G6PC3, G6PD, GABARAPL1, GABARAPL2, GABPA, GABPB2, GABRD, GADD45B, GALK2, GALM, GALNT10, GALNT11,
GALNT12, GALNT16, GALNT3, GALNTL5, GALT, GAMT, GAP43, GAPDH, GARNL3, GARRE1, GAS2L1, GATAD2B, GATD1, GBA1, GCN1, GCNT2, GDE1, GDF15, GDNF, GDPD1, GET1, GFAP, GFI1, GFM2, GFRA1,
GFRA2, GFRA3, GGA1, GGCT, GGT1, GHDC, GID4, GIN1, GINS2, GIPC1, GIT1, GJA8, GJB1, GJC1, GLDC, GLI1, GLIS2, GLIS3, GLO1, GLUD1, GLYATL1, GLYATL2, GMEB1, GMEB2, GMNN,
GNA12, GNAL, GNB2, GNB3, GNE, GNG12, GNG7, GNMT, GOLGA2, GOLGA8B, GOLIM4, GOSR2, GPAA1, GPANK1, GPAT4, GPATCH2, GPATCH3, GPATCH4, GPATCH8, GPBP1, GPBP1L1, GPC6, GPI, GPN3, GPNMB,
GPR107, GPR137, GPR146, GPR17, GPR39, GPR78, GPRASP3, GPRC5A, GPRC5C, GPSM2, GPSM3, GPX4, GPX8, GRAMD1A, GRAMD1B, GRAMD2A, GRB14, GRB2, GRIA3, GRIK4, GRIN2C, GRK6, GRPEL2, GSDMA, GSE1,
GSKIP, GSR, GSS, GSTCD, GSTO2, GTF2H4, GTF2I, GTF2IRD1, GTF3C2, GTF3C3, GTF3C5, GTPBP3, GUCD1, GUK1, GULP1, H2AC12, H2AX, H2BC12, H3-3A, HADHA, HAGH, HAMP, HAP1, HAPSTR1, HAT1,
HAUS4, HAUS5, HBP1, HCN3, HDAC1, HDAC10, HDAC5, HDAC6, HDDC3, HDLBP, HEATR5A, HECTD4, HEG1, HELQ, HELZ2, HEMK1, HERC4, HERC6, HES4, HES5, HEXD, HFM1, HGH1, HGSNAT, HHAT,
HHIPL2, HIGD2B, HIP1R, HIPK1, HK1, HK2, HLA-DPB1, HLA-F, HLF, HLX, HM13, HMBS, HMCN2, HMG20B, HMGB1, HMGN1, HMGN2, HMGN4, HMGXB3, HMGXB4, HMOX2, HNRNPC, HNRNPD, HNRNPF, HNRNPH3,
HNRNPK, HNRNPLL, HNRNPR, HNRNPU, HNRNPUL2, HNRNPUL2-BSCL2, HOMEZ, HOOK2, HOOK3, HOXA3, HOXB6, HOXB8, HOXC13, HOXC5, HOXC6, HP1BP3, HPN, HPS4, HRCT1, HSBP1L1, HSD11B1L, HSP90AA1, HSP90AB1, HSPA12A, HSPA1A,
HSPA1B, HSPA4, HSPA4L, HSPB1, HSPB3, HSPB6, HTR3E, HUS1, HUWE1, HVCN1, IBTK, ICAM3, ICAM4, ID1, IDE, IDH1, IDH3A, IDI1, IER5, IFI30, IFI6, IFIT3, IFITM2, IFNAR1, IFNL1,
IFRD1, IFT122, IFT25, IFT27, IFT56, IGF2BP1, IGF2R, IGFLR1, IGHMBP2, IKBIP, IKBKG, IL12RB1, IL15RA, IL17D, IL17RB, IL17RC, IL19, IL1RAP, IL20, IL21R, IL34, IL4R, IL6ST, ILDR2, ILRUN,
IMP3, IMPA2, ING4, INHBE, INKA1, INKA2, INO80, INO80B, INO80B-WBP1, INPP5B, INPP5F, INSR, INSYN1, INTS11, INTS12, INTS13, INTS14, INTS3, INTS5, INTS7, INTS8, INTS9, INVS, IPO4, IPO5,
IPPK, IQCE, IQCN, IQGAP2, IQSEC1, IQSEC2, IRAK1, IRAK1BP1, IRF2BPL, IRF3, IRF6, ISG15, ISG20, ISL2, ISLR2, ITGA1, ITGA3, ITGA5, ITGAL, ITGAM, ITGB1BP1, ITGB1BP2, ITGB2, ITGB3BP, ITGB7,
ITGB8, ITIH4, ITIH5, ITPK1, ITPKA, ITPR1, ITSN1, ITSN2, JADE1, JAK3, JAM3, JARID2, JMJD1C, JMJD4, JMJD7, JOSD1, JUN, JUP, KANK2, KANSL1, KANSL1L, KANSL2, KANSL3, KASH5, KAT5,
KAT7, KATNA1, KAZN, KBTBD2, KBTBD4, KCNB1, KCNC3, KCNC4, KCND1, KCNG1, KCNIP2, KCNJ6, KCNK1, KCNK3, KCNN4, KCTD15, KCTD17, KCTD5, KDELR1, KDM1A, KDM2A, KDM4A, KDM4B, KDM4C, KDM5A,
KEAP1, KHDC1, KHK, KHNYN, KIAA0040, KIAA0930, KIAA1328, KIF12, KIF16B, KIF17, KIF20A, KIF20B, KIF23, KIF2C, KIF5B, KIF6, KIF9, KIFBP, KIFC2, KIRREL1, KIRREL3, KITLG, KLC1, KLC2, KLC4,
KLF6, KLHDC3, KLHDC4, KLHL27, KLHL40, KLHL42, KLHL9, KLK10, KMT2B, KMT2D, KMT2E, KMT5B, KPNA1, KRABD2, KREMEN1, KRT19, KRT8, KRTAP12-1, KSR1, KXD1, L3MBTL1, LACTB, LAGE3, LAMC3, LAMTOR1,
LAMTOR4, LAMTOR5, LARP6, LCN12, LCN8, LCT, LDAF1, LDB1, LDHB, LDLRAD2, LDLRAP1, LEPR, LEPROT, LGALS3BP, LGALS4, LGALS8, LGI1, LHPP, LIG4, LIMA1, LIMK1, LIN37, LIN7C, LIN9, LINGO1,
LINGO3, LITAF, LITAFD, LIX1, LLGL2, LLPH, LMAN2, LMBR1, LMBR1L, LMBRD2, LMNB2, LMNTD2, LMO2, LMTK1, LMTK3, LNPEP, LOC102723971, LONP1, LOX, LOXL1, LPCAT3, LPGAT1, LRIG1, LRIG2, LRIG3,
LRP1B, LRP3, LRRC15, LRRC23, LRRC27, LRRC41, LRRC42, LRRC46, LRRC49, LRRC71, LRRC8D, LRWD1, LSM14A, LSM4, LSM5, LSMEM1, LST1, LTA4H, LTBP1, LTBP3, LTBP4, LTC4S, LUC7L, LUC7L2, LUC7L3,
LUZP1, LY96, LYSET, LYSMD1, LYSMD3, LZIC, LZTFL1, LZTS2, LZTS3, MACF1, MACROH2A1, MAF1, MAFB, MAFF, MAFK, MAGI1, MAMDC4, MAMSTR, MAN2A2, MAN2C1, MAP1LC3B, MAP1LC3B2, MAP1S, MAP2K1, MAP2K2,
MAP2K5, MAP2K6, MAP3K10, MAP3K20, MAP3K3, MAP3K6, MAP3K7, MAP4, MAP4K1, MAP4K2, MAP9, MAPK10, MAPK13, MAPK4, MAPK8, MAPK8IP3, MAPRE1, MARCHF6, MARCHF9, MARVELD2, MASP2, MAST2, MAST3, MASTL, MAT2A,
MATR3, MAU2, MBD3, MBP, MBTPS1, MCAT, MCC, MCEE, MCF2L, MCIDAS, MCM3AP, MCRS1, MDGA1, MECOM, MECP2, MED11, MED16, MED17, MED18, MED23, MED4, MEF2A, MEF2B, MEGF10, MEGF8,
MEIOB, MELK, MEOX1, MEPCE, MERTK, MESD, METTL1, METTL15, METTL18, METTL21A, METTL2A, MEX3B, MFAP2, MFAP5, MFN1, MFNG, MFSD11, MFSD12, MFSD8, MGAT4B, MGST3, MIA, MIB1, MIB2, MICAL2,
MICAL3, MICALL2, MICB, MICOS13, MIDEAS, MIDN, MIF, MINAR1, MITD1, MKLN1, MKNK2, MKRN2, MKRN2OS, MKS1, MLEC, MLLT6, MLXIP, MMACHC, MMS19, MND1, MNT, MOAP1, MOB3A, MOK, MON2,
MORC3, MORF4L1, MORN1, MORN4, MOSPD3, MPC1, MPC2, MPHOSPH10, MPHOSPH9, MPI, MPND, MPP2, MPP3, MPPE1, MPV17, MRAS, MRC2, MRE11, MRM1, MROH1, MRPL1, MRPL10, MRPL11, MRPL13, MRPL16,
MRPL2, MRPL20, MRPL21, MRPL28, MRPL30, MRPL33, MRPL34, MRPL38, MRPL39, MRPL44, MRPS10, MRPS15, MRPS16, MRPS18C, MRPS2, MRPS23, MRPS30, MRPS31, MRPS34, MRPS6, MRPS9, MRTFA, MS4A8, MSI2, MTA1,
MTA3, MTBP, MTERF4, MTF1, MTF2, MTFMT, MTFR2, MTHFD1, MTHFR, MTHFS, MTIF2, MTMR3, MTOR, MTPAP, MTR, MTRF1, MTUS1, MUC17, MVP, MXD3, MXI1, MXRA7, MYADML2, MYBL2, MYCBP2,
MYG1, MYH9, MYL11, MYL12A, MYL6, MYLK3, MYO15A, MYO15B, MYO19, MYO1B, MYO1D, MYO1E, MYO5C, MYOM1, MYOM2, MYPN, MYRF, N4BP1, NAA25, NABP2, NACA, NACC1, NAE1, NAGA, NAMPT,
NANOS3, NANS, NAPRT, NARF, NAV3, NBPF1, NBPF3, NCAM1, NCAPD2, NCAPD3, NCAPH, NCAPH2, NCK2, NCKAP1, NCKAP1L, NCLN, NCOA7, NCOR1, NCOR2, NDE1, NDFIP2, NDRG3, NDRG4, NDST3, NDUFA11,
NDUFA9, NDUFAF1, NDUFAF4, NDUFB8, NDUFB9, NDUFC1, NDUFS3, NDUFS7, NEBL, NECTIN2, NEDD4L, NEIL1, NEIL2, NEK11, NEK3, NEK5, NEK6, NELFA, NEMF, NEU1, NEUROG1, NEXN, NFASC, NFATC1, NFATC4,
NFE2L1, NFIA, NFIC, NFKB2, NFKBIB, NFKBID, NFKBIE, NHLRC3, NHLRC4, NICN1, NID1, NIF3L1, NINJ1, NIPA2, NIPAL2, NISCH, NIT1, NKAP, NKAPD1, NKIRAS1, NKIRAS2, NKPD1, NKX2-1, NLRC5, NLRX1,
NME1, NME2, NME4, NME6, NMI, NMNAT1, NMRAL1, NMRK1, NMRK2, NMT1, NOB1, NOC2L, NOL11, NOL12, NOL3, NOL4, NOLC1, NOP14, NOP16, NOP2, NOP56, NOSIP, NOTCH2, NOTCH3, NOXA1,
NPAT, NPC1, NPEPPS, NPHP1, NPHP3, NPHS1, NPIPB7, NPLOC4, NPM1, NPRL3, NQO2, NR0B2, NR1H2, NR1H3, NR1I3, NR2C1, NR5A2, NR6A1, NRBP1, NRDC, NRF1, NRG4, NRN1, NRSN2, NRTN,
NSA2, NSD2, NSD3, NSL1, NSMAF, NSMCE4A, NSMF, NSRP1, NSUN3, NSUN4, NT5C2, NT5DC2, NT5M, NTAN1, NTNG2, NTRK1, NUBP1, NUBPL, NUCB1, NUCB2, NUDC, NUDT17, NUDT19, NUDT21, NUF2,
NUFIP2, NUMA1, NUP133, NUP160, NUP205, NUP210L, NUP62, NUP88, NUS1, NVL, OASL, OAT, OCC1, OCEL1, OCLN, OCM, OCM2, ODAD4, ODR4, OFD1, OGG1, OGT, OPRD1, OPTN, ORAI2,
ORC3, ORMDL1, OSBPL9, OSGIN1, OSTF1, OTOA, OTOG, OTUD3, OTUD5, OTUD7B, OTULINL, OXSR1, P2RX4, P2RX5, P2RY1, PA2G4, PAAT, PABPC1, PABPC1L, PABPN1, PACS1, PACSIN1, PACSIN2, PAFAH1B1, PAFAH2,
PAIP1, PALB2, PALM3, PAPOLG, PAPSS1, PAPSS2, PAQR5, PARD6A, PARL, PARN, PARP14, PARP2, PASK, PATJ, PAX5, PAX9, PBLD, PBX1, PBX4, PC, PCBD2, PCBP2, PCBP3, PCCA, PCDHAC1,
PCDHGB1, PCID2, PCK2, PCLAF, PCLO, PCMTD1, PCNX1, PCSK6, PCSK7, PDCD2L, PDCD6, PDCL3, PDE11A, PDE4C, PDE4DIP, PDE6D, PDE6G, PDE8A, PDE8B, PDGFD, PDLIM7, PDP1, PDP2, PDPN, PDXDC1,
PDXK, PDZD2, PDZD9, PDZRN3, PEAK3, PEBP1, PEG10, PELO, PELP1, PER1, PEX13, PEX26, PEX39, PEX5, PFAS, PFDN1, PFDN4, PFKFB3, PFKL, PGAM5, PGBD5, PGD, PGM3, PGPEP1, PGS1,
PHACTR3, PHACTR4, PHB1, PHB2, PHF11, PHF19, PHF20, PHF21A, PHF3, PHF5A, PHF7, PHGDH, PHIP, PHKG1, PHLDA2, PHLDB1, PHLDB3, PHOSPHO1, PHPT1, PHTF2, PHYH, PHYKPL, PI4KB, PIAS1, PIAS4,
PIDD1, PIERCE1, PIGC, PIGN, PIGP, PIGQ, PIH1D1, PIH1D2, PIK3CB, PIK3CD, PIK3IP1, PIK3R2, PIMREG, PIP4P1, PITPNA, PITPNC1, PKD1, PKD1L2, PKIG, PLA2G1B, PLA2G4C, PLA2G6, PLA2G7, PLAC8, PLAUR,
PLCD3, PLCXD1, PLD3, PLEKHA2, PLEKHA4, PLEKHA7, PLEKHG2, PLEKHG5, PLEKHH3, PLEKHJ1, PLEKHM3, PLIN5, PLK3, PLK4, PLOD1, PLOD3, PLPPR2, PLS1, PLXDC1, PLXNA2, PMEL, PMM1, PMP22, PNKP, PNN,
PNP, PNPLA6, PNRC1, PODXL, POGK, POGLUT3, POGZ, POLA2, POLE2, POLG, POLG2, POLK, POLM, POLR2A, POLR2H, POLR2I, POLR2J3, POLR3B, POLR3C, POLR3F, POLR3K, POLRMT, POMGNT1, POMT1, PON2,
POU6F2, PPARA, PPIA, PPIB, PPIH, PPIL2, PPIL3, PPIL4, PPIP5K2, PPM1D, PPP1CA, PPP1CC, PPP1R15B, PPP1R37, PPP1R3E, PPP1R3G, PPP1R42, PPP1R8, PPP2CA, PPP2R1A, PPP2R2A, PPP2R3B, PPP2R3C, PPP2R5B, PPP2R5D,
PPP6R1, PPP6R2, PPT2, PRAMEF18, PRDM10, PRDM15, PRDM5, PRDX1, PRDX3, PRDX4, PRELID1, PRKACA, PRKAG2, PRKCA, PRKCD, PRKD3, PRKRIP1, PRMT2, PRMT3, PRNP, PROCR, PRORP, PROSER1, PROSER2, PROSER3,
PRP4K, PRPF18, PRPF39, PRPF4, PRPF8, PRPH, PRPSAP1, PRPSAP2, PRR14L, PRR19, PRR5, PRRC2A, PRRG2, PRRT1, PRRT2, PRRT3, PRSS33, PRSS35, PRSS36, PRSS41, PRSS53, PRSS54, PRTN3, PRUNE2, PRX,
PRXL2B, PSMA3, PSMB10, PSMB2, PSMB4, PSMB6, PSMC3, PSMC4, PSMD11, PSMD3, PSMD8, PSMD9, PSMG1, PSMG2, PSPH, PSTK, PSTPIP1, PSTPIP2, PTCD2, PTDSS2, PTER, PTGER4, PTGR2, PTK2B, PTK7,
PTMA, PTPA, PTPMT1, PTPN1, PTPN13, PTPN2, PTPN21, PTPRF, PTPRN, PTPRS, PTRH2, PTS, PUF60, PUS10, PWWP3A, PXK, PXN, PXT1, PYGL, PYM1, QARS1, QKI, QPRT, QRICH1, QTGAL,
R3HCC1, R3HDM1, RAB11A, RAB11FIP1, RAB11FIP3, RAB11FIP4, RAB14, RAB15, RAB18, RAB19, RAB1A, RAB24, RAB26, RAB30, RAB32, RAB33B, RAB34, RAB35, RAB36, RAB37, RAB39A, RAB3D, RAB4A, RAB5B, RAB6A,
RAB7A, RABAC1, RABGEF1, RABGGTB, RABIF, RABL6, RACK1, RAD1, RAD23A, RAD23B, RAD51, RAD51C, RAD52, RAD54B, RAD54L, RAD9A, RADIL, RADX, RAF1, RAI1, RAI14, RAMP2, RAN, RANBP1, RANBP3,
RAPGEF1, RARA, RARB, RARS1, RASAL2, RASD2, RASL10A, RASSF7, RASSF8, RBBP5, RBBP9, RBCK1, RBM10, RBM19, RBM27, RBM39, RBM4B, RBMS1, RCAN1, RCAN3, RCCD1, RCN1, RCN3, RCOR3, RDH8,
RECK, REEP4, RELB, RELCH, RELL1, RENBP, REPS1, RER1, RERE, REST, RETSAT, REX1BD, REXO1, REXO4, RFC2, RFT1, RFXANK, RGL2, RGL3, RGS16, RGS2, RGS5, RGS7, RHOBTB1, RHOBTB2,
RIBC1, RILPL1, RIPOR1, RIPPLY2, RIT1, RMC1, RMDN1, RMDN3, RNASE4, RNASEH1, RNF11, RNF111, RNF115, RNF126, RNF144A, RNF144B, RNF151, RNF166, RNF167, RNF168, RNF187, RNF214, RNF216, RNF220, RNF227,
RNF41, RNF43, RNF44, RNF6, RNF7, RNPS1, ROPN1, ROPN1L, RORA, RP2, RPA2, RPH3A, RPL15, RPL18, RPL19, RPL26, RPL27, RPL27A, RPL32, RPL36, RPL37A, RPL38, RPL4, RPL41, RPL6,
RPL9, RPLP0, RPLP1, RPN2, RPRD2, RPS14, RPS15, RPS15A, RPS18, RPS19, RPS25, RPS27, RPS27L, RPS29, RPS4X, RPS6, RPS6KA1, RPS6KB1, RPS7, RPS9, RPSA, RRAGB, RRAS, RRAS2, RRM1,
RRM2, RRM2B, RRN3, RRP1, RRP15, RRP36, RSL1D1, RSPH3, RSPO2, RSRC2, RSRP1, RTBDN, RTEL1, RTKN, RTL5, RTN2, RTN3, RTN4, RUFY2, RUNX1, RUNX2, RWDD2A, RXRB, RYR1, S100A1,
S100A10, S100A13, S100A2, S1PR2, S1PR5, SAFB, SAMD11, SAMD13, SAMD4B, SAMSN1, SANBR, SARS2, SASH1, SAT1, SAT2, SBDS, SCAF11, SCAF4, SCAMP2, SCAMP5, SCAP, SCARA5, SCARB1, SCFD1, SCGB1A1,
SCGN, SCN1B, SCN8A, SCNM1, SCP2, SCYL1, SDCCAG8, SDE2, SDHB, SDS, SEC13, SEC14L6, SEC23A, SEC31A, SEH1L, SELENOH, SELENON, SELENOV, SELENOW, SEMA4B, SEMA5B, SEMA6A, SEMA6B, SENP3, SENP6,
SEPTIN2, SEPTIN9, SERBP1, SERHL2, SERINC5, SERP1, SERPINE1, SERPINF1, SERPING1, SERTAD1, SERTAD4, SESN1, SESN2, SET, SETD1A, SETD4, SETD5, SETD7, SEZ6L2, SF3A2, SF3B1, SF3B2, SF3B5, SF3B6, SFI1,
SFSWAP, SFT2D1, SFT2D2, SFXN2, SGCE, SGK1, SGK3, SGO1, SGPP1, SGSM1, SH2D3A, SH2D3C, SH2D5, SH2D6, SH3BP1, SH3BP4, SH3BP5, SH3D19, SHANK2, SHARPIN, SHBG, SHC4, SHD, SHISA5, SHISAL2B,
SHKBP1, SHLD1, SHMT1, SHROOM3, SIL1, SIPA1L3, SIRT1, SIRT2, SIRT4, SIRT5, SIRT6, SKAP1, SKAP2, SKI, SKIC3, SKP1, SKP2, SLC11A2, SLC12A2, SLC12A4, SLC12A9, SLC16A14, SLC16A3, SLC17A1, SLC17A5,
SLC18A1, SLC1A4, SLC1A6, SLC20A1, SLC20A2, SLC24A1, SLC25A1, SLC25A15, SLC25A16, SLC25A19, SLC25A23, SLC25A28, SLC25A29, SLC25A3, SLC25A31, SLC25A34, SLC25A36, SLC25A45, SLC25A53, SLC29A4, SLC2A1, SLC2A8, SLC30A10, SLC30A3, SLC33A1,
SLC35B1, SLC35E1, SLC35F1, SLC35G1, SLC36A4, SLC37A3, SLC38A10, SLC38A11, SLC38A9, SLC39A1, SLC39A11, SLC39A3, SLC3A2, SLC43A1, SLC43A2, SLC44A1, SLC44A2, SLC46A1, SLC47A1, SLC48A1, SLC51A, SLC5A3, SLC61A1, SLC6A12, SLC6A4,
SLC6A6, SLC7A1, SLC7A2, SLC7A5, SLC7A6, SLC7A7, SLC8B1, SLC9A5, SLC9A8, SLCO6A1, SLF2, SLFN11, SLX9, SMAD3, SMAD4, SMAD5, SMAD9, SMARCA4, SMARCB1, SMARCC1, SMARCC2, SMARCD2, SMC1A, SMC1B, SMCO4,
SMG5, SMG6, SMG7, SMG8, SMG9, SMIM10, SMIM10L1, SMIM19, SMIM26, SMPDL3B, SMURF2, SNAP23, SNAP47, SNAPC5, SNRNP25, SNRNP35, SNRNP40, SNRPA, SNRPA1, SNRPC, SNRPD3, SNRPF, SNU13, SNUPN, SNX15,
SNX29, SNX33, SNX5, SOBP, SOCS3, SOD1, SOD2, SORBS3, SORL1, SORT1, SP110, SPACA5, SPACA9, SPACDR, SPAG1, SPAG4, SPAG5, SPAG7, SPART, SPATA12, SPATA13, SPATA17, SPATA21, SPATA4, SPECC1,
SPEF2, SPEN, SPG7, SPHK1, SPHK2, SPINT2, SPIRE1, SPIRE2, SPMIP2, SPOCD1, SPOPL, SPOUT1, SPPL2B, SPPL3, SPRTN, SPRY2, SPRYD7, SPSB2, SPTAN1, SPTBN4, SQSTM1, SRA1, SRD5A3, SREBF1, SREBF2,
SRP68, SRP9, SRPK2, SRR, SRRD, SRRM1, SRRM2, SRRM3, SRRT, SRSF12, SS18L2, SSBP2, SSBP3, SSC4D, SSH1, SSTR2, ST13, ST20, ST3GAL5, ST6GAL1, ST7L, ST8SIA5, STAG2, STAM, STAMBPL1,
STAP2, STARD13, STAT1, STAT3, STAT6, STEAP1, STEEP1, STING1, STK17A, STK32B, STK38, STK38L, STK40, STMN1, STMN2, STMN3, STOML3, STOX1, STPG1, STRAP, STRBP, STRC, STRN3, STRN4, STT3A,
STUM, STX16, STX16-NPEPL1, STX18, STX1A, STX3, STX6, STYXL2, SULT1A1, SULT2A1, SUN1, SUOX, SUPT3H, SVBP, SVIL, SVIP, SWI5, SYAP1, SYCN, SYMPK, SYNC, SYNE2, SYNPO2, SYNRG, SYT14,
SYT16, SYT7, SYT8, SYTL1, SYTL5, TACC1, TACO1, TACR2, TADA2B, TADA3, TAF1, TAF11, TAF1B, TAF2, TAF4B, TAF6, TALDO1, TAMALIN, TANC2, TANGO2, TANGO6, TAOK1, TAOK3, TAP2, TARDBP,
TARS1, TARS2, TASOR, TASOR2, TATDN1, TATDN3, TBC1D1, TBC1D13, TBC1D19, TBC1D22A, TBC1D2B, TBC1D7, TBC1D9, TBCB, TBCCD1, TBCD, TBCE, TBL2, TBX2, TCAP, TCEA1, TCEA3, TCEAL9, TCF12, TCF25,
TCF3, TCF7L1, TCF7L2, TCHP, TCTN1, TCTN3, TDG, TDH, TDRD10, TDRD3, TDRKH, TDRP, TEDC2, TEFM, TEKT5, TENT2, TENT4A, TENT5B, TESK2, TEX264, TEX46, TFEB, TGDS, TGFB1I1, TGFBR3L,
TGIF1, TGM2, TGS1, THAP1, THAP10, THAP4, THAP8, THBS4, THEM4, THOC2, THRA, THRSP, THTPA, THUMPD1, TIAL1, TIGD1, TIMM29, TIMM50, TIPE1, TIPIN, TJAP1, TJP1, TJP3, TKTL1, TLCD1,
TLE2, TLE5, TLE6, TLK2, TLR5, TLX1, TLX3, TM2D1, TM2D2, TM7SF3, TM9SF3, TMC5, TMC6, TMC7, TMC8, TMED2, TMEM100, TMEM106C, TMEM11, TMEM120A, TMEM131L, TMEM132A, TMEM134, TMEM138, TMEM139,
TMEM144, TMEM14B, TMEM14C, TMEM17, TMEM170B, TMEM171, TMEM183A, TMEM184B, TMEM187, TMEM200B, TMEM204, TMEM222, TMEM248, TMEM254, TMEM259, TMEM268, TMEM40, TMEM41A, TMEM42, TMEM50A, TMEM50B, TMEM59L, TMEM62, TMEM63A, TMEM68,
TMEM69, TMEM70, TMEM79, TMEM91, TMEM98, TMEM9B, TMOD3, TMPRSS9, TMTC1, TMTC2, TMTC3, TMUB2, TNFAIP3, TNFRSF12A, TNFRSF1A, TNFSF12, TNNC1, TNPO2, TNRC18, TNRC6B, TNS2, TOB1, TOM1, TOMM22, TOMM40,
TOMM40L, TOMM7, TONSL, TOP2A, TOP3A, TOP3B, TOPORS, TOR1AIP1, TOR1B, TP53BP2, TP53I13, TP53I3, TP73, TPCN1, TPD52L2, TPGS1, TPGS2, TPI1, TPM2, TPM4, TPP2, TPR, TPRKB, TPST2, TPT1,
TRA2A, TRA2B, TRABD2A, TRAF2, TRAF3IP2, TRAF4, TRAF6, TRAP1, TRAPPC11, TRAPPC14, TRAPPC2, TRAPPC2B, TRAPPC4, TRAPPC5, TRAPPC8, TRAV41, TRDMT1, TRERF1, TRGJ1, TRIM2, TRIM28, TRIM45, TRIM47, TRIM50, TRIM52,
TRIM56, TRIM67, TRIM69, TRIM7, TRIM8, TRIP4, TRMT1, TRMT13, TRMU, TRNAU1AP, TROAP, TRPM6, TRPV2, TRPV4, TSC22D1, TSC22D3, TSLIG3C, TSPAN16, TSPAN4, TSPYL6, TSR2, TSSK3, TTC12, TTC21B, TTC27,
TTC3, TTC33, TTC39C, TTC4, TTC9C, TTI2, TTLL13, TTLL3, TTLL7, TTLL9, TTYH3, TUB, TUBA1C, TUBB3, TUBB4A, TUBD1, TUBG2, TUBGCP6, TULP1, TUSC2, TUT1, TUT7, TVP23B, TXLNA, TXNDC11,
TYMS, TYSND1, TYW1, TYW1B, TZMP1, UACA, UBAC2, UBAP1, UBAP1L, UBAP2, UBC, UBE2D2, UBE2G1, UBE2H, UBE2O, UBE2Q1, UBE2V2, UBE4B, UBFD1, UBL7, UBN1, UBOX5, UBP1, UBR7, UBTF,
UCKL1, UIMC1, ULBP1, UNC13A, UNC13D, UNC45A, UPF3A, UPK3A, UPK3BL1, UQCC1, UQCC5, UQCC6, UQCRHL, URI1, UROD, USB1, USF1, USHBP1, USP10, USP12, USP2, USP24, USP3, USP30, USP39,
USP40, USP45, USP7, USP8, USPL1, UTP11, UXS1, UXT, VAMP1, VANGL1, VARS1, VARS2, VAT1, VAV3, VDAC2, VDAC3, VEZF1, VEZT, VGLL4, VIRMA, VKORC1, VMAC, VMP1, VPS13B, VPS13D,
VPS18, VPS25, VPS26C, VPS33A, VPS35L, VPS37D, VPS51, VPS52, VPS72, VPS8, VRK1, VSIG10, VSTM2L, VTA1, VWA3A, VWA7, VWA8, VXN, WARS1, WASHC5, WBP1, WDFY4, WDR11, WDR12, WDR13,
WDR18, WDR20, WDR25, WDR31, WDR33, WDR36, WDR59, WDR6, WDR70, WDR76, WDR87, WDR89, WEE1, WHAMM, WIPI1, WIPI2, WNK2, WNT10A, WNT3, WNT5B, WNT7B, WRNIP1, WSCD1, WWOX, XKR8,
XPO6, XRCC3, YARS1, YBEY, YBX3, YIF1B, YJU2, YJU2B, YME1L1, YPEL1, YPEL2, ZBED8L, ZBTB22, ZBTB3, ZBTB32, ZBTB35, ZBTB37, ZBTB38, ZBTB4, ZBTB40, ZBTB47, ZBTB9, ZC3H10, ZC3H12A, ZC3H12D,
ZC3H3, ZC3H4, ZC3H7A, ZC3HC1, ZCCHC24, ZCCHC7, ZCCHC8, ZCWPW1, ZDBF2, ZDHHC16, ZDHHC17, ZDHHC20, ZEB2, ZER1, ZFAND1, ZFAND2A, ZFAND3, ZFHX2, ZFP30, ZFP57, ZFP90, ZFR, ZFR2, ZFTRAF1, ZFYVE16,
ZG16, ZKSCAN2, ZKSCAN3, ZKSCAN5, ZMIZ2, ZMYM4, ZMYM5, ZNF106, ZNF114, ZNF132, ZNF138, ZNF155, ZNF160, ZNF165, ZNF181, ZNF182, ZNF19, ZNF207, ZNF213, ZNF221, ZNF224, ZNF225, ZNF226, ZNF227, ZNF230,
ZNF234, ZNF25, ZNF260, ZNF263, ZNF276, ZNF283, ZNF286A, ZNF286B, ZNF30, ZNF302, ZNF335, ZNF341, ZNF345, ZNF350, ZNF382, ZNF383, ZNF385A, ZNF385C, ZNF391, ZNF395, ZNF397, ZNF398, ZNF404, ZNF408, ZNF420,
ZNF425, ZNF428, ZNF441, ZNF45, ZNF460, ZNF48, ZNF490, ZNF497, ZNF506, ZNF513, ZNF527, ZNF532, ZNF536, ZNF546, ZNF552, ZNF555, ZNF566, ZNF568, ZNF569, ZNF57, ZNF570, ZNF575, ZNF580, ZNF581, ZNF584,
ZNF585B, ZNF593, ZNF599, ZNF606, ZNF609, ZNF625, ZNF625-ZNF20, ZNF628, ZNF638, ZNF639, ZNF644, ZNF655, ZNF668, ZNF687, ZNF688, ZNF689, ZNF696, ZNF697, ZNF717, ZNF746, ZNF764, ZNF775, ZNF780A, ZNF780B, ZNF790,
ZNF791, ZNF792, ZNF793, ZNF808, ZNF829, ZNF839, ZNF84, ZNF843, ZNF846, ZNF850, ZNF875, ZNHIT3, ZP3, ZRANB1, ZSCAN23, ZSCAN25, ZSCAN31, ZSCAN5A, ZSWIM3, ZSWIM4, ZSWIM8, ZUP1, ZWILCH, ZYX, ZZEF1

Transcription factor: ZNF121 (zinc finger protein 121)
